Organism: Caenorhabditis elegans
Source: WormEnrichr library GO Biological Process GeneRIF Predicted zscore
Set type: genes predicted for the term from their co-expression with genes already linked to it

Genes (200):
abch-1 aexr-1 agr-1 aptf-1 arl-3 ast-1 B0205.4 bbs-1 bbs-2 bbs-4 bbs-5 bbs-8 bbs-9 bro-1 bus-12 bus-17 bus-18 C03A3.1 C06C3.4 C06E7.88 C11H1.7 C27A2.8 C29A12.6 C35A5.11 C44H9.7
C50B8.4 C56G2.4 calf-1 cank-26 ceh-22 ceh-31 ceh-34 ceh-45 ceh-6 ces-1 che-11 che-13 che-2 cka-2 clhm-1 cutl-10 cutl-13 cutl-24 cutl-26 cutl-3 cutl-9 daf-10 daf-19 dbd-6 del-2
dhhc-11 dma-1 dmd-4 dyf-1 dyf-13 dyf-18 dylt-2 egl-38 ehn-3 eyg-1 F07A5.4 F11E6.9 F13E9.11 F21H7.3 F26E4.3 F28E10.1 F31E3.12 F32D1.3 F33H2.8 F36H1.11 F46F11.7 F52B10.3 F53G12.4 F54E2.2 F54F11.1
F55G1.1 F59B2.8 F59B2.9 fax-1 fbxa-137 fbxc-20 glr-8 gogo-1 gpr-158 gtnt-14 H10D18.1 hda-11 hhat-1 his-41 hlh-13 hlh-32 hlh-6 hot-6 ift-139 ift-20 ift-74 ifta-2 inpp-1 islo-1 jbts-14
jkk-1 K01C8.2 K02E10.4 K02E10.6 K04F10.2 K07C11.10 lad-2 lgc-20 lgc-27 lgc-28 lgc-4 lim-4 lim-7 lin-11 lntl-1 lpr-1 lpr-6 M03F4.6 mam-5 mapk-15 mig-17 mks-2 mks-3 mksr-1 mksr-2
mps-2 nhr-194 nhr-270 nhr-56 nlr-1 nmgp-1 nphp-1 nspg-5 nssp-25 oac-51 osm-12 osm-5 osm-6 plx-2 ptr-9 R01H2.8 R07E5.17 ric-19 rig-5 scpl-3 sfrp-1 sgca-1 sgn-1 spp-7 srlf-27
stn-2 str-6 swip-10 syd-1 syd-9 T01D1.8 T21D12.7 tbc-7 tbx-2 tctn-1 tmem-231 twf-2 ugt-56 ugt-59 unc-115 unc-14 unc-24 unc-3 unc-30 unc-42 unc-86 ven-1 vps-25 W01C9.1 W03G11.4
wdr-60 xbx-1 xbx-4 Y102A11A.9 Y105E8A.34 Y110A2AL.4 Y116A8C.3 Y23H5B.8 Y40A1A.3 Y41D4B.6 Y47G6A.32 Y71F9AR.2 Y71F9B.9 Y73F8A.5 Y9C2UA.1 ZC168.2 ZC449.2 zchc-1A zig-8 ZK1225.1 ZK287.1 ZK792.7 ZK813.5 ZK813.6 zmp-5

Gene set: cilium assembly (GO:0060271)
